superior olivary nucleus maturation
Mus musculus, Gene Ontology annotations

A developmental process, independent of morphogenetic (shape) change, that is required for the superior olivary nucleus to attain its fully functional state. The superior olivary nucleus is a small cylindrical mass on the dorsal surface of the lateral part of the trapezoid body of the pons, and it is situated immediately above the inferior olivary nucleus. It receives projections from the cochlear nucleus and thus is involved in the perception of sound.

Identifier: GO:0021722
Parent terms: is a anatomical structure maturation; part of pons maturation; part of superior olivary nucleus development
Aspect: biological process
Evidence codes: IEA electronic annotation; IGI genetic interaction

Genes annotated directly (2):
- Cdk5r1 (cyclin dependent kinase 5, regulatory subunit 1): acts upstream of or within, IGI with Cdk5r2 PMID:11517264 | involved in, IEA
- Cdk5r2 (cyclin dependent kinase 5, regulatory subunit 2): acts upstream of or within, IGI with Cdk5r1 PMID:11517264 | involved in, IEA
